PD080674
Homo sapiens, Probes & Drugs

Targets (8):
- HDAC1 (histone deacetylase 1): biochemical pActivity 8.7; cellular pActivity 7.75
- HDAC2 (histone deacetylase 2): cellular pActivity 7.48
- HDAC3 (histone deacetylase 3): cellular pActivity 7.7
- HDAC6 (histone deacetylase 6): biochemical pActivity 6.72; cellular pActivity 7.02
- HDAC7 (histone deacetylase 7): biochemical pActivity 4.48
- HDAC8 (histone deacetylase 8): biochemical pActivity 5.82
- HDAH: biochemical pActivity 6.51
- NCOR2 (nuclear receptor corepressor 2): cellular pActivity 7.7
